MP_ABSENT_COMMON_MYELOID_PROGENITOR_CELLS
Mus musculus, MSigDB 2026.2.Mm, Mammalian Phenotype Ontology

lack of progenitor cells committed to myeloid lineage, including the megakaryocyte and erythroid lineages

Exact source: MP:0000239

Members (15):
- Adar (adenosine deaminase, RNA-specific)
- Atf4 (activating transcription factor 4)
- Bub1b (BUB1B, mitotic checkpoint serine/threonine kinase)
- Cebpa (CCAAT/enhancer binding protein alpha)
- Fancc (Fanconi anemia, complementation group C)
- Hip1 (huntingtin interacting protein 1)
- Jak2 (Janus kinase 2)
- Kat6a (K(lysine) acetyltransferase 6A)
- Ly6a (lymphocyte antigen 6 family member A)
- Meis1 (Meis homeobox 1)
- Myb (Myb proto-oncogene, transcription factor)
- Myc (Myc proto-oncogene, bHLH transcription factor)
- Pbx1 (pre B cell leukemia homeobox 1)
- Spi1 (Spi-1 proto-oncogene)
- Tal1 (T cell acute lymphocytic leukemia 1)
